# RP11-129B22.1

Organism: Homo sapiens
Source: miEAA, NPInter mature

microRNAs (30):
hsa-miR-494-3p, hsa-miR-199a-5p, hsa-miR-20b-3p, hsa-miR-140-3p, hsa-miR-4676-3p, hsa-miR-452-3p, hsa-miR-144-3p, hsa-miR-142-3p, hsa-miR-519d-3p, hsa-miR-892c-3p, hsa-miR-151a-3p, hsa-miR-9-5p, hsa-miR-216a-3p, hsa-miR-217-5p, hsa-miR-409-5p, hsa-miR-3118, hsa-miR-6866-3p, hsa-miR-30e-3p, hsa-miR-3681-3p, hsa-miR-526b-3p, hsa-miR-134-5p, hsa-miR-93-3p, hsa-miR-30b-3p, hsa-miR-106a-3p, hsa-miR-27b-3p,
hsa-miR-199b-5p, hsa-miR-30d-3p, hsa-miR-188-3p, hsa-miR-3129-5p, hsa-miR-106b-3p
